Set: ganglioside biosynthetic process
Species: Homo sapiens
Database: Harmonizome dataset GO Biological Process Annotations
Description: The chemical reactions and pathways resulting in the formation of ceramide oligosaccharides carrying in addition to other sugar residues, one or more sialic acid residues. (Gene Ontology, GO_0001574)
Link: http://amigo.geneontology.org/amigo/term/GO:0001574
Set type: biological process
Association: gene-biological process associations from curated gene annotations
Measurement: association by literature curation

Genes (7):
- B4GALNT1 (beta-1,4-N-acetyl-galactosaminyltransferase 1)
- ST3GAL5 (ST3 beta-galactoside alpha-2,3-sialyltransferase 5)
- ST6GALNAC6 (ST6 N-acetylgalactosaminide alpha-2,6-sialyltransferase 6)
- ST8SIA2 (ST8 alpha-N-acetyl-neuraminide alpha-2,8-sialyltransferase 2)
- ST8SIA3 (ST8 alpha-N-acetyl-neuraminide alpha-2,8-sialyltransferase 3)
- ST8SIA4 (ST8 alpha-N-acetyl-neuraminide alpha-2,8-sialyltransferase 4)
- ST8SIA6 (ST8 alpha-N-acetyl-neuraminide alpha-2,8-sialyltransferase 6)
